single-stranded RNA binding
Nakaseomyces glabratus CBS 138, Gene Ontology annotations

Binding to single-stranded RNA.

Identifier: GO:0003727
Synonyms: ssRNA binding
Parent terms: is a RNA binding
Child terms with annotated genes: poly-pyrimidine tract binding (5); RNA strand annealing activity (1)
Aspect: molecular function
Evidence codes: IEA electronic annotation

Genes annotated directly (3):
- CAGL0J06424g: contributes to, IEA
- CAGL0K02431g: contributes to, IEA
- CAGL0M05423g: contributes to, IEA

Further genes annotated to more specific terms (6):
- CAGL0C01419g
- CAGL0G05115g
- CAGL0H02409g
- CAGL0I06721g
- CAGL0J05764g
- CAGL0M00874g
